Bosch-Boonstra-Schaaf optic atrophy syndrome
Caenorhabditis elegans, Alliance of Genome Resources disease annotations

A syndrome characterized by delayed development, moderate intellectual disability, and optic atrophy that has material basis in heterozygous mutation in the NR2F1 gene on chromosome 5q15.

Identifier: DOID:0112226
Synonyms: BBSOAS; NR2F1-RELATED CONDITION; NR2F1-RELATED DISORDERS; optic atrophy-intellectual disability syndrome
Parent terms: is a autosomal dominant disease; is a syndromic intellectual disability; is a syndrome; is a Hereditary Optic Atrophies; is a Developmental Disabilities
Evidence codes: IEA electronic annotation

Associated genes (1):
- unc-55 (Nuclear hormone receptor unc-55): implicated via orthology, IEA based on NR2F1 (Hsa), Nr2f1 (Mmu)
